Organism: Danio rerio
Source: ZFIN single-gene phenotypes, by affected structure or process
Aspect: biological process

Genes whose perturbation gives this phenotype (2):
- rfx2 (regulatory factor X, 2 (influences HLA class II expression)): (decreased process quality) WT + MO2-rfx2 ZDB-PUB-120112-1
- rsph9 (radial spoke head component 9): (process quality) rsph9<uw208/uw208> ZDB-PUB-161001-5

Phenotype: motile cilium assembly
The aggregation, arrangement and bonding together of a set of components to form a motile cilium.
Identifier: GO:0044458
Parent terms: is a cilium assembly
